Organism: Caenorhabditis elegans
Source: ChIP-Atlas target genes
Method: ChIP-seq peaks within 5 kb of the transcription start site, averaged over public experiments; at most 1,000 genes are listed

Genes ranked by mean peak score (1000):
idpp-2, nas-6, nlp-46, lgmn-1, T28H10.2, 2L52.1, W04G3.11, W02H3.3, gtr-1, F25E2.2, C55C3.8, pef-1, fbxa-55, F55G7.5, F55G7.3, mom-1, lev-9, cest-16, nspc-20, nspc-19, nspc-18, nspc-17, nspc-16, D1025.1, F22H10.3,
F22H10.2, vha-7, C26H9A.3, Y41G9A.17, F20B6.9, vha-19, Y55H10A.2, xol-1, frm-5.2, fbxb-58, ZK380.2, cTel55X.1, pot-3, clc-22, Y14H12A.2, Y14H12A.1, npr-30, fbxa-6, cTel54X.2, hlh-29, ZK899.6, ZK899.5, nsph-3.1, Y69E1A.1, ins-39,
Y50D4B.2, T27A8.7, T27A8.2, F43E12.1, F52G2.3, nspc-15, nspc-14, F19H6.6, F19H6.5, srdf-2.1, hex-5, C24H10.4, C24H10.3, trf-2, Y48D7A.1, Y41G9A.6, dnc-6, Y54E10A.10, nas-30, ZC53.1, sid-3, B0302.4, B0302.2, B0403.6, Y80D4G.2,
R13A5.11, nlp-56, Y57G11C.8, Y57G11C.1130, tmed-13, fbxb-99, acr-25, Y8A9A.2, Y73B6BL.27, srsx-25, Y62E10A.3, W02A2.8, col-185, F18H3.1, ccm-2, epn-1, atf-4, T04C10.3, T04C10.11, R11.4, srbc-27, T27C5.10, pdk-1, Y46G5A.39, clec-9,
lgx-1, C54G7.1, Y49G5A.1, prhg-1, srg-64, lin-15A, Y62H9A.14, F55G7.4, F55G7.1, ZK1025.8, ZK1025.2, lgc-26, nas-29, F58A6.5, F58A6.1, nhr-259, fbxc-23, csp-1, csc-1, tir-1, H19J13.2, C04B4.6, C04B4.1, wve-1, R06C1.4,
F23A7.8, F23A7.4, ttr-17, clec-146, sri-63, btb-17, F39E9.14, srb-16, Y73F4A.2, Y73F4A.1, sre-47, Y39G8B.9, Y39G8B.13, Y39G8B.10, ule-5, Y62H9A.8, Y62H9A.7, stha-3, gst-11, vep-2, B0294.3, Y62H9A.9, Y62H9A.10, asna-1, srj-6,
srh-246, srh-245, F31F4.17, fbxa-190, F56C3.7, nhr-244, ssp-36, msp-79, mpz-6, arrd-2, Y51B9A.6, Y51B9A.5, pudl-2, pudl-1, clec-80, Y54G2A.48, pes-10, fbxa-75, fbxa-28, Y57E12B.4, lgc-35, plep-1, nxnr-1, Y102F5A.1, srh-209,
Y51A2B.16, Y61B8B.3, F56C3.9, F56C3.8, F56C3.1, Y51A2B.9, Y7A5A.7, F31E9.6, scrm-2, ZK1053.2, ZK1053.1, str-115, clec-223, clec-222, fbxa-35, cyp-33C9, Y73C8C.4, str-222, str-221, Y46H3D.1, Y51B9A.7, Y97E10AL.1, natb-1, srg-34, ceh-76,
ZK1086.2, Y20C6A.4, Y81B9A.2, Y81B9A.1, ZK1086.3, Y57G11C.51, acd-5, rpl-3, brc-1, acs-19, ceh-39, T26C11.9, T26C11.8, str-66, ZC334.7, Y71A12B.12, Y46G5A.28, C53C11.4, Y43F8B.2, gei-1, hpk-1, K08D8.6, K08D8.12, K08D8.11, K08D8.1,
efhc-1, unc-30, best-2, Y119C1B.3, B0564.2, daf-12, ufm-1, tomm-7, tag-307, rpl-35, nlp-55, glr-5, ZC178.2, sms-2, Y34F4.3, clc-23, cpn-3, H03A11.2, arrd-1, T04B8.5, mys-2, tasp-1, rnf-113, hpl-2, dpy-28,
K01G5.10, set-8, jmjd-3.3, coq-5, idpb-3, C04G6.6, C04G6.2, C04G6.13, idpb-1, sedl-1, T04B8.1, rpl-15, K11H12.8, K11H12.1, srv-14, scl-19, asp-19, asp-18, Y41E3.19, Y41E3.13, Y95D11A.1, M01E5.2, rps-28, Y41D4B.4, clec-135,
C16A11.7, lec-4, gmeb-3, C44F1.1, F01G10.9, haf-7, tbb-4, memb-1, glb-11, Y1A5A.1, C36E8.6, pgp-12, dbd-18, Y23H5B.8, Y23H5B.3, Y32H12A.1, clec-219, W02D7.12, srt-28, C24B9.3, srz-9, fbxa-77, fbxa-76, fbxa-208, Y47H10A.5,
Y47H10A.4, Y47H10A.3, taf-3, C11G6.2, fbxa-169, C31C9.9, T24D8.6, F20B10.3, mihp-1, C01A2.1, ugt-24, C49A9.6, C49A9.5, C49A9.10, Y67D8B.5, Y67D8B.3, cdc-48.1, C06A1.7, C06A1.6, stc-1, iff-2, F54C9.14, T13G4.4, T13G4.1, C46H3.1,
sys-1, his-68, his-67, alg-5, msp-51, msp-113, ZK354.7, ZK354.6, clec-50, clec-49, W04E12.9, ell-1, timm-17B.1, tctn-1, rpl-18A, cyc-2.1, Y17G9B.5, Y17G9B.4, vet-6, F56C3.10, rgs-8.2, fbxa-41, fbxa-40, Y105C5A.13, ast-1,
ska-3, rps-12, rcan-1, pst-2, F54E7.9, Y81B9A.3, Y75D11A.6, Y59H11AM.4, Y59H11AM.1, sam-10, mrpl-20, pqn-21, thoc-5, rgs-8.1, asic-2, T28F4.1, Y58A7A.2, tald-1, set-21, rpl-7A, Y14H12B.2, Y14H12B.1, elk-2, oac-58, Y105C5A.12,
Y95D11A.5, lgc-40, tub-2, scm-1, Y71G12A.5, W05H12.4, Y105C5A.1, H09F14.1, Y58A7A.1, serp-1.1, acox-1.6, Y38H8A.12, ceh-90, str-52, srbc-24, srbc-20, F22F7.12, C45H4.21, C45H4.13, rps-3A, ins-17, ifet-1, Y73B3A.4, R04A9.1, tag-115,
rpl-12, lin-54, cox-11, JC8.7, JC8.4, pwp-1, his-65, his-57, his-47, Y97E10AR.2, slmp-1, fbxa-221, egas-3, egas-1, col-42, Y106G6E.4, ZC190.10, oat-1, his-66, his-58, pbrm-1, C26C6.8, fezf-1, pes-5, Y6D1A.1,
ftt-2, unc-87, his-56, his-55, his-46, his-45, hsp-60, Y22D7AL.10, Y105C5A.1272, Y105C5A.1268, F59C12.3, memi-3, dsl-6, cyp-31A2, F49C5.5, F49C5.16, F49C5.11, F49C5.10, ins-13, hlh-27, acdh-2, C17C3.24, W01H2.2, tos-1, bet-2,
tbx-38, srd-74, C24H11.5, C24H11.2, C24H11.1, set-16, drr-2, acbp-5, T12D8.10, sor-1, xrn-2, sulp-3, rpl-37A, bop-1, W03H9.1, sec-61.A, rps-18, rpn-8, mrps-6, hhat-2, egg-5, R12E2.11, Y53G8AR.1, cysl-1, ZC506.1,
vps-32.1, icd-1, gsk-3, Y18D10A.4, Y18D10A.3, C56C10.9, C56C10.7, nep-25, lec-5, ZK1248.17, H41C03.3, nurf-1, dsb-2, F26H11.4, trap-3, sec-61.B, eri-5, Y38F2AR.3, fbxa-222, attf-5, T04G9.6, sma-9, rps-19, hsr-9, T05F1.2,
F44E5.5, F44E5.4, F46C3.7, ldb-1, try-5, K07B1.7, gei-4, rps-10, tmem-39, D1007.4, nssp-5, D1007.10, acr-10, hsp-16.49, hsp-16.48, hsp-16.11, hsp-16.1, T27E4.1, R07A4.3, C04A11.5, C04A11.2, C04A11.1, xbx-5, mtm-3, snf-7,
nhr-291, nhr-247, nhr-246, ZK1010.8, ZK1010.10, sup-26, puf-9, dct-11, atat-2, leo-1, his-48, edg-1, B0035.21, B0035.18, hsp-3, C45B2.8, C15H9.5, catp-7, arr-1, nas-28, klp-12, F54E12.2, epc-1, Y111B2A.12, F13C5.2,
age-1, pck-2, R11A5.6, Y39E4B.6, col-52, ceh-17, D1007.3, Y119C1B.11, clec-175, Y105C5A.9, Y105C5A.1274, Y105C5A.10, sdc-2, hpo-34, syx-16, otpl-4, morc-1, his-8, his-7, his-6, his-5, his-39, ZC155.4, oac-12, irld-1,
klp-6, C45G9.6, tba-1, hrdl-1, drsh-1, cox-5B, F54F2.6, F52D2.7, cmd-1, tag-340, nhl-2, kbp-2, rpl-27, egl-30, C53H9.4, C53H9.3, C53H9.2, T08G3.6, T08G3.13, ssna-1, spl-1, rps-24, ears-2, T07A9.14, uncp-18,
str-14, tbc-12, spc-1, hil-7, kola-3, str-176, rps-16, mut-15, hrde-2, fib-1, T01C3.11, F31E3.2, drap-1, cal-7, aqp-4, aagr-3, thoc-7, rpl-29, nssp-40, Y73B6BL.270, C33D9.8, C33D9.6, C33D9.13, rps-20, ekl-4,
Y105E8A.14, Y105E8A.13, zfp-3, W05H7.1, cox-5A, che-10, col-94, col-93, col-92, stim-1, gtnt-50, Y18H1A.11, Y22D7AL.9, chd-7, W09C3.4, Y81B9A.4, ZC581.3, ZC581.10, ikke-1, gst-1, cls-2, R107.5, R107.2, tbcc-1, cox-6B,
Y71H2AM.6, nduc-2, Y71H2AM.20, din-1, R10E4.3, his-62, his-61, his-60, his-59, snr-4, rpt-1, miz-1, mif-2, cpr-1, srxa-8, srd-43, srd-42, hmg-1.2, C18F10.7, lhfp-4, hsp-1, gln-5, clec-196, twf-2, scrm-8,
scrm-5, rnp-2, K08D10.13, his-54, his-53, his-52, his-51, his-22, his-21, his-20, his-19, valv-1, unc-82, rpl-32, T24B8.4, T24B8.3, gpb-1, F44E5.17, dpy-21, Y59A8B.24, sec-15, C28G1.6, C28G1.2, apm-3, daf-16,
clec-163, K01F9.2, C29F7.10, cat-2, R07A4.4, ain-1, F35C12.7, F35C12.3, grk-1, F19C6.2, cua-1, F52G3.7, F52G3.1, gcc-2, cbp-1, F09C8.2, dpy-23, ZK380.6, Y58A7A.3, Y73B3A.8, Y73B3A.11, yju-2, rps-14, rpl-36, epg-4,
W06H8.6, ndab-2, lin-59, glh-4, F31C3.6, sptf-3, C01A2.9, pqn-51, exc-14, cwp-4, K11D12.14, K11D12.12, mig-38, spe-36, F40F11.3, wip-1, larp-1, ifbp-1, srx-125, srg-46, rps-15A, polh-1, F53A3.7, F32H5.4, C02F12.8,
C01C4.3, spcs-3, dpf-6, K12H4.6, K12H4.5, K12H4.3, mals-1, nssp-50, srxa-9, snt-5, nhr-255, lin-66, lst-4, ttc-36, mtcu-2, pals-27, pals-26, lipl-6, Y57E12B.10, F09A5.3, B0284.3, dhhc-9, C43H6.4, K03A11.1, C53C7.3,
Y32F6A.5, W09C3.3, Y60A9.3, lin-36, F44B9.5, F44B9.2, sli-1, Y40A1A.3, let-526, hrpr-1, F58D5.3, F58D5.2, F48C1.3, ocrl-1, eat-16, ceh-5, rho-1, C16C8.9, C16C8.10, fau-1, rpl-39, grl-10, cyp-32A1, C26F1.3, inso-1,
C18B12.4, C36E6.8, his-50, his-49, his-28, his-27, K06C4.1, F07B7.8, scpl-3, his-18, his-17, frpr-13, frpr-12, R11.3, R05G9.1, C56E6.2, lin-42, lag-1, cpi-1, K08B4.7, F52C12.6, F52C12.2, vps-36, eef-1G, ctf-4,
Y57G11C.36, dbd-16, tbc-20, set-15, nhr-104, R11E3.1, eelo-2, twk-30, rps-15, F36A2.9, F36A2.7, F36A2.10, tsen-54, atgl-1, tgn-38, sqst-1, mrpl-51, T12G3.6, T12G3.11, sdz-19, dpy-27, amx-1, rpl-10a, mrck-1, gcy-33,
Y75B7B.2, Y75B7B.1, Y71F9AL.9, Y71F9AL.8, Y71F9AL.12, F57F5.3, cpr-9, F31F7.2, arrd-10, F58G1.7, srg-45, sre-23, nol-16, frm-7, fitm-2, ZK265.7, F55C5.17, vps-39, ins-10, srf-5, ttr-37, slc-17.6, dct-1, mage-1, hif-1,
hda-4, F40E3.3, F38A6.5, F38A6.4, tsp-21, nra-3, spe-12, hot-3, W07G1.1, T02E1.2, rme-6, pigx-1, mogs-1, hrg-5, hrg-4, alh-3, lgc-13, col-181, W03G11.3, W03G11.2, T26A8.4, pdtf-1, nlp-76, nhr-17, vha-12,
tag-278, rsr-2, pqn-87, mrp-6, K09E9.4, vig-1, hmg-1.1, Y54G11A.2, rpl-22, ify-1, C27A2.12, str-158, erfa-3, cdkl-1, etfr-1, glrx-3, ZK1307.7, his-4, his-3, his-2, his-1, T10C6.15, T10C6.10, cutl-18, T03F7.7,
nlp-4, kin-20, exos-3, dhhc-12, che-13, ndub-10, F59C6.18, F59C6.16, F59C6.12, paic-1, ntl-2.1, B0286.1, rfc-4, panl-2, eef-1A.1, F31E3.12, ikb-1, F46G10.1, syd-2, F59F5.7, F55G1.1, cct-4, vps-25, uba-2, toe-4,
mtp-18, bca-1, trm-61A, T13C5.6, C14F11.7, spat-3, Y49F6B.20, cebp-1, D1005.2, rbd-1, rpsa-1, rbg-3, B0393.8, fbxl-2, rpl-11.2, AH9.1, C28C12.11, Y49F6B.13, Y49F6B.12, clec-122, clec-121, Y25C1A.13, pnk-4, ets-5, egl-9,
chw-1, F22E12.3, srt-11, W01D2.6, W01D2.3, B0513.4, txt-14, Y51A2D.13, ccar-1, ubc-3, lsm-6, Y71G12B.31, Y71G12B.13, eef-1A.2, ceh-20, F31E3.6, mec-6, W02D3.4, W02D3.13, lgc-21, goa-1, C26C6.9, C26C6.10, srw-4, srh-127

Factor: dpy-30 (Dosage compensation protein dpy-30)
